PMC9843885-40478 2023 1507 MOESM3 ESM.xlsx-TS603 CIC Vs CIC S173A-Supplementary Table S2 - CIC Binding Partners Identified By Mass-Spectrometry CIC
Homo sapiens, Enrichr library Rummagene transcription factors

Study: PMC9843885
Set type: gene sets mined from supplementary tables of open-access papers
Resource: https://rummagene.com/

Genes (16):
ATP5F1A, CAV1, KPRP, JUP, SNRPA, CES1, HSPB1, COL14A1, NME4, CES1P1, ATP5F1B, KRT1, ARG1, DSG1, HSPA9, HSPA8
